# Metopic synostosis

Organism: Homo sapiens
Source: DisGeNET, all sources
Class: Congenital Abnormality

Score 0.3 or more (16):
- SMAD6 (SMAD family member 6)
- WDR35 (WD repeat domain 35)
- FREM1 (FRAS1 related extracellular matrix 1)
- FGFR1 (fibroblast growth factor receptor 1)
- BMP2 (bone morphogenetic protein 2)
- EFNB1 (ephrin B1)
- ERF (ETS2 repressor factor)
- EZH2 (enhancer of zeste 2 polycomb repressive complex 2 subunit)
- FGFR2 (fibroblast growth factor receptor 2)
- NELL1 (neural EGFL like 1)
- TCF12 (transcription factor 12)
- TWIST1 (twist family bHLH transcription factor 1)
- ZIC1 (Zic family zinc finger 1)
- BBS9 (Bardet-Biedl syndrome 9)
- IFT122 (intraflagellar transport 122)
- ALX4 (ALX homeobox 4)

Score 0.1 to 0.3 (8):
- GNAS (GNAS complex locus)
- H3-3A (H3.3 histone A)
- PTCH1 (patched 1)
- SON (SON DNA and RNA binding protein)
- HUWE1 (HECT, UBA and WWE domain containing E3 ubiquitin protein ligase 1)
- SIX2 (SIX homeobox 2)
- ZNF462 (zinc finger protein 462)
- ASXL3 (ASXL transcriptional regulator 3)

Score below 0.1, mostly text-mined (4):
RUNX2 NFIA CER1 CDON

UMLS: C1860819
